# rhizomelic chondrodysplasia punctata type 5

Organism: Xenopus tropicalis
Source: Alliance of Genome Resources disease annotations
Evidence codes: IEA electronic annotation

A rhizomelic chondrodysplasia punctata that has material basis in autosomal recessive inheritance of homozygous or compound heterozygous mutation in the PEX5 gene on chromosome 12p13.31.

Associated genes (1):
- pex5 (peroxisomal biogenesis factor 5): implicated via orthology, IEA based on PEX5 (Hsa)

Identifier: DOID:0110854
Synonyms: RCDP5
Parent terms: is a rhizomelic chondrodysplasia punctata
